Organism: Homo sapiens
Source: miEAA, miRBase Seed family mature

microRNAs (1):
hsa-miR-658

microRNA set: GCGGAGG
